# Acute lower respiratory tract infection

Organism: Homo sapiens
Source: DisGeNET, all sources
Class: Disease or Syndrome

Score below 0.1, mostly text-mined (7):
VDR ADA CSF3 VEGFA BATF2 COPD HCA1

UMLS: C0238990
